Disease: developmental and epileptic encephalopathy 82
Species: Rattus norvegicus
Database: Alliance of Genome Resources disease annotations
Description: A developmental and epileptic encephalopathy characterized by onset of seizures in the first year of life, hypotonia, feeding difficulties, severely impaired intellectual development, and global developmental delay that has material basis in homozygous or compound heterozygous mutation in the GOT2 gene on chromosome 16q21.
Identifier: DOID:0080715
Synonyms: DEE82; deficiency of mitochondrial glutamate oxaloacetate transaminase; early infantile epileptic encephalopathy 82; EIEE82; GOT2 deficiency; GOT2-RELATED CONDITION
Parent terms: is a early infantile epileptic encephalopathy; is a autosomal recessive disease; is a developmental and epileptic encephalopathy
Evidence codes: IEA electronic annotation

Associated genes (2):
- Got2 (glutamic-oxaloacetic transaminase 2): implicated via orthology, IEA based on GOT2 (Hsa), got2a (Dre)
- Got2-ps6 (glutamic-oxaloacetic transaminase 2, pseudogene 6): implicated via orthology, IEA based on GOT2 (Hsa), got2a (Dre)
